Organism: Caenorhabditis elegans
Source: WormBase anatomy annotations
Further genes annotated only to more specific terms: 369

Genes expressed here (7):
- arrd-15 (Arrestin C-terminal-like domain-containing protein;Arrestin domain-containing protein 15): WBPaper00038444
- kcnl-1 (Calmodulin-binding domain-containing protein): WBPaper00061002
- elt-1 (GATA-type domain-containing protein;Transcription factor elt-1): WBPaper00042315
- hlh-8 (Twist-related protein): WBPaper00041419
- apx-1 (Anterior pharynx in excess protein 1;Delta-like protein;EGF-like domain-containing protein): WBPaper00042187
- arg-1 (Delta-like protein): WBPaper00044842
- nkb-1 (Sodium/potassium-transporting ATPase subunit beta-1): WBPaper00044287

Structure: vulval muscle, type 1
one type of vulval muscle.
Identifier: WBbt:0006917
Parent terms: is a vulval muscle
Child terms with annotated genes: vm1 (372); vm1 (17); vm1 (17); vm1 (17)
